Decreased cervical spine mobility
Homo sapiens, DisGeNET, all sources

UMLS: C1859692
Class: Finding

Score 0.1 to 0.3 (12):
GLI2, OTX2, POU1F1, PROP1, HESX1, CCN6, LARGE1, POMT1, GMPPB, POMT2, FKRP, LHX4
